Gene list: chronic ulcerative colitis; colitis, ulcerative
Species: Homo sapiens
Database: Harmonizome dataset GAD Gene-Disease Associations
Description: disease cluster belonging to disease group immune (Genetic Association Database)
Set type: disease
Association: gene-disease associations curated from genetic association studies
Measurement: genetic association by data aggregation from genome-wide association and other genetic association studies

Genes (23):
BLTP1, CTLA4, HLA-B, HLA-DRB1, IL10, IL1A, IL1B, IL1R1, IL1RN, IL23R, LPL, MICA, NAT1, NAT2, OCTN3, PPARG, RUNX3, TGFB1, TLR9, TNF, TNFSF15, TP53, VDR
